abnormal juxtaparanode morphology
Mus musculus, Mouse Genome Informatics, Mammalian Phenotype annotations of single-gene genotypes

any structural anomaly of the region of an axon near a node of Ranvier that is between the paranode axoglial junction and the internode regions; the juxtaparanode axolemma is enriched in potassium channels

Identifier: MP:0010737
Synonyms: abnormal juxtaparanodal region morphology
Parent terms: is a abnormal axon morphology

Genes whose perturbation gives this phenotype (1):
- Lgi3 (leucine-rich repeat LGI family, member 3): Lgi3<tm1.2Mejr>/Lgi3<tm1.2Mejr> PMID:35948005
